mitochondrial polycistronic RNA processing
Homo sapiens, Gene Ontology annotations

The conversion of polycistronic RNA transcribed from a mitochondrial genome into mono- or bi-cistronic RNAs.

Identifier: GO:0140040
Parent terms: is a mitochondrial RNA processing
Aspect: biological process
Evidence codes: IMP mutant phenotype

Genes annotated directly (1):
- FASTKD5 (FASTK mitochondrial RNA regulator 5): involved in, IMP PMID:40637235
